GO term: positive regulation of cell cycle G1/S phase transition
Species: Danio rerio
Database: Gene Ontology annotations
Description: Any signaling pathway that activates or increases the activity of a cell cycle cyclin-dependent protein kinase to modulate the switch from G1 phase to S phase of the cell cycle.
Identifier: GO:1902808
Synonyms: up regulation of cell cycle G1/S phase transition; up-regulation of cell cycle G1/S phase transition; upregulation of cell cycle G1/S phase transition
Parent terms: is a positive regulation of cell cycle phase transition; is a regulation of cell cycle G1/S phase transition
Regulates: positively regulates cell cycle G1/S phase transition
Child terms with annotated genes: positive regulation of G1/S transition of mitotic cell cycle (4)
Aspect: biological process
Evidence codes: IBA biological aspect of ancestor

Genes annotated directly (2):
- pagr1 (PAXIP1 associated glutamate-rich protein 1): involved in, IBA
- sack1d (scaffolding CK1 anchoring protein D): involved in, IBA

Further genes annotated to more specific terms (4):
- ccnd1 (cyclin D1)
- ccne1 (cyclin E1)
- sass6 (SAS-6 centriolar assembly protein)
- stil (STIL centriolar assembly protein)
